Organism: Rattus norvegicus
Source: Alliance of Genome Resources disease annotations
Evidence codes: IEA electronic annotation

Associated genes (5):
- Amn (amnion associated transmembrane protein): implicated via orthology, IEA based on AMN (Hsa)
- Dhfr (dihydrofolate reductase): implicated via orthology, IEA based on DHFR (Hsa)
- Slc19a1 (solute carrier family 19 member 1): implicated via orthology, IEA based on SLC19A1 (Hsa)
- Slc19a2 (solute carrier family 19 member 2): implicated via orthology, IEA based on SLC19A2 (Hsa)
- Tcn2 (transcobalamin 2): implicated via orthology, IEA based on TCN2 (Hsa)

Further genes annotated to more specific terms (4):
Mthfd1, Slc19a3, Cblif, Mtrr

Disease: megaloblastic anemia
A macrocytic anemia that is characterized by inhibition of DNA synthesis during red blood cell production.
Identifier: DOID:13382
Synonyms: megaloblastic anaemia; megaloblastic anemias; recessive hereditary megaloblastic anaemia 1
Parent terms: is a macrocytic anemia
Child terms with annotated genes: combined immunodeficiency and megaloblastic anemia with or without hyperhomocysteinemia (1); thiamine-responsive megaloblastic anemia syndrome (3); pernicious anemia (1); Homocystinuria-Megaloblastic Anemia (1)
